# 18637760-SuppTable4

Organism: Homo sapiens
Source: Harmonizome dataset GeneSigDB Published Gene Signatures
Set type: PubMedID
Association: gene-PubMedID associations by PubMedID of publication reporting gene signature
Measurement: association by data aggregation

Genes (43):
- ANXA3 (annexin A3)
- SERPINB7 (serpin family B member 7)
- TCIM (transcriptional and immune response regulator)
- PCLO (piccolo presynaptic cytomatrix protein)
- SLC38A4 (solute carrier family 38 member 4)
- OSR2 (odd-skipped related transciption factor 2)
- CD55 (CD55 molecule (Cromer blood group))
- IFIT1 (interferon induced protein with tetratricopeptide repeats 1)
- OXTR (oxytocin receptor)
- RHPN2 (rhophilin Rho GTPase binding protein 2)
- PCDH10 (protocadherin 10)
- MME (membrane metalloendopeptidase)
- STXBP6 (syntaxin binding protein 6)
- PSPH (phosphoserine phosphatase)
- NGF (nerve growth factor)
- LRRN3 (leucine rich repeat neuronal 3)
- TFAP2A (transcription factor AP-2 alpha)
- PTGS1 (prostaglandin-endoperoxide synthase 1)
- FRAS1 (Fraser extracellular matrix complex subunit 1)
- HOXA13 (homeobox A13)
- MXRA5 (matrix remodeling associated 5)
- IRX1 (iroquois homeobox 1)
- SYNGR2 (synaptogyrin 2)
- CELF2 (CUGBP Elav-like family member 2)
- UCP2 (uncoupling protein 2)
- RAB38 (RAB38, member RAS oncogene family)
- DSG2 (desmoglein 2)
- GPRC5A (G protein-coupled receptor class C group 5 member A)
- NRK (Nik related kinase)
- SLC38A1 (solute carrier family 38 member 1)
- CADM1 (cell adhesion molecule 1)
- IGF2BP1 (insulin like growth factor 2 mRNA binding protein 1)
- PEG10 (paternally expressed 10)
- RUNX1T1 (RUNX1 partner transcriptional co-repressor 1)
- ZNF521 (zinc finger protein 521)
- VAT1L (vesicle amine transport 1 like)
- L1CAM (L1 cell adhesion molecule)
- DIO2 (iodothyronine deiodinase 2)
- AHNAK2 (AHNAK nucleoprotein 2)
- MKX (mohawk homeobox)
- IFIT2 (interferon induced protein with tetratricopeptide repeats 2)
- COL18A1 (collagen type XVIII alpha 1 chain)
- TOR4A (torsin family 4 member A)

Study: PMID:18637760
Link: http://genesigdb.org/genesigdb/signaturedetail.jsp?signatureId=18637760-SuppTable4
